GO term: modification-dependent protein catabolic process
Species: Gallus gallus
Database: Gene Ontology annotations
Description: The chemical reactions and pathways resulting in the breakdown of a protein or peptide by hydrolysis of its peptide bonds, initiated by the covalent modification of the target protein.
Identifier: GO:0019941
Synonyms: modification-dependent protein breakdown; modification-dependent protein catabolism; modification-dependent protein degradation; modification-dependent proteolysis; modification-initiated protein catabolic process; modification-initiated protein catabolism
Parent terms: is a protein catabolic process; is a modification-dependent macromolecule catabolic process
Child terms with annotated genes: ubiquitin-dependent protein catabolic process (404); prenylated protein catabolic process (2); oxidation-dependent protein catabolic process (1)
Aspect: biological process
Further genes annotated only to more specific terms: 407
Evidence codes: IBA biological aspect of ancestor

Genes annotated directly: involved in, IBA (4):
- UBA52 (ubiquitin A-52 residue ribosomal protein fusion product 1)
- NEDD8 (NEDD8 ubiquitin like modifier)
- RPS27A (ribosomal protein S27a)
- LOC101747587 (polyubiquitin-C-like)
